GO term: ventricular cardiac muscle tissue development
Species: Rattus norvegicus
Database: Gene Ontology annotations
Description: The process whose specific outcome is the progression of ventricular cardiac muscle over time, from its formation to the mature structure.
Identifier: GO:0003229
Synonyms: ventricular myocardium development
Parent terms: is a cardiac muscle tissue development
Child terms with annotated genes: His-Purkinje system development (6); Purkinje myocyte development (3); bundle of His development (5); ventricular cardiac muscle tissue morphogenesis (53)
Aspect: biological process
Evidence codes: IEP expression pattern; ISO sequence orthology

Genes annotated directly (5):
- Marcks (myristoylated alanine rich protein kinase C substrate): involved in, IEP PMID:9205551
- Mbd1 (methyl-CpG binding domain protein 1): involved in, IEP PMID:20735989
- Mbd2 (methyl-CpG binding domain protein 2): involved in, IEP PMID:20735989
- Mbd3 (methyl-CpG binding domain protein 3): involved in, IEP PMID:20735989
- Mecp2 (methyl CpG binding protein 2): involved in, IEP PMID:20735989

Genes annotated directly: acts upstream of or within, ISO (7):
- Col14a1 (collagen type XIV alpha 1 chain)
- Gata4 (GATA binding protein 4)
- Kcnj11 (potassium inwardly-rectifying channel, subfamily J, member 11)
- Kcnj8 (potassium inwardly-rectifying channel, subfamily J, member 8)
- Ppp1r13l (protein phosphatase 1, regulatory subunit 13 like)
- Tbx5 (T-box transcription factor 5)
- Zmpste24 (zinc metallopeptidase STE24)

Further genes annotated to more specific terms (57):
- Bcl2l13 (Bcl2-like 13)
- Bmp10 (bone morphogenetic protein 10)
- Bmpr1a (bone morphogenetic protein receptor type 1A)
- Ccm2l (CCM2 like scaffold protein)
- Chd7 (chromodomain helicase DNA binding protein 7)
- Col11a1 (collagen type XI alpha 1 chain)
- Dll4 (delta like canonical Notch ligand 4)
- Dsg2 (desmoglein 2)
- Dsp (desmoplakin)
- Ednra (endothelin receptor type A)
- Eng (endoglin)
- Fgfr2 (fibroblast growth factor receptor 2)
- Fkbp1a (FKBP prolyl isomerase 1A)
- Foxc1 (forkhead box C1)
- Foxc2 (forkhead box C2)
- Foxh1 (forkhead box H1)
- Hand1 (heart and neural crest derivatives expressed 1)
- Heg1 (heart development protein with EGF-like domains 1)
- Hey1 (hes-related family bHLH transcription factor with YRPW motif 1)
- Hey2 (hes-related family bHLH transcription factor with YRPW motif 2)
- Id2 (inhibitor of DNA binding 2)
- Irx3 (iroquois homeobox 3)
- Isl1 (ISL LIM homeobox 1)
- Lrp2 (LDL receptor related protein 2)
- Ly6e (lymphocyte antigen 6 family member E)
- Med1 (mediator complex subunit 1)
- Mybpc3 (myosin binding protein C3)
- Myh6 (myosin heavy chain 6)
- Myh7 (myosin heavy chain 7)
- Myl2 (myosin light chain 2)
- Myl3 (myosin light chain 3)
- Naglu (N-acetyl-alpha-glucosaminidase)
- Nkx2-5 (NK2 homeobox 5)
- Nog (noggin)
- Notch1 (notch receptor 1)
- Nrg1 (neuregulin 1)
- Pkp2 (plakophilin 2)
- Pou4f1 (POU class 4 homeobox 1)
- Prox1 (prospero homeobox 1)
- Ptcd2 (pentatricopeptide repeat domain 2)
- Rbpj (recombination signal binding protein for immunoglobulin kappa J region)
- Rxra (retinoid X receptor alpha)
- Ryr2 (ryanodine receptor 2)
- Smad4 (SMAD family member 4)
- Smad7 (SMAD family member 7)
- Tbx3 (T-box transcription factor 3)
- Tgfb1 (transforming growth factor, beta 1)
- Tgfb2 (transforming growth factor, beta 2)
- Tgfbr1 (transforming growth factor, beta receptor 1)
- Tgfbr3 (transforming growth factor beta receptor 3)
- Tnnc1 (troponin C1, slow skeletal and cardiac type)
- Tnni1 (troponin I1, slow skeletal type)
- Tnni3 (troponin I3, cardiac type)
- Tnnt2 (troponin T2, cardiac type)
- Tpm1 (tropomyosin 1)
- Ube4b (ubiquitination factor E4B)
- Zfpm2 (zinc finger protein, multitype 2)
